# TG(22:0/18:3(9Z,12Z,15Z)/24:1(15Z))

Organism: Homo sapiens
Source: Harmonizome dataset HMDB Metabolites of Enzymes
Set type: metabolite
Association: protein-metabolite associations by manual literature curation
Measurement: association by literature curation

Genes (34):
APOA1, APOA4, APOA5, APOB, APOC3, APOE, CD36, CEL, CES1, CETP, CPT1A, CPT1B, CPT2, DGAT1, DGAT2, LIPA, LIPC, LIPE, LIPF, LIPG, LPL, MGLL, MOGAT1, MOGAT2, MOGAT3,
MTTP, P4HB, PLB1, PNLIP, PNLIPRP1, PNLIPRP2, PNPLA3, PNPLA4, SLC27A1

Link: http://www.hmdb.ca/metabolites/HMDB46840
